# ACTH-Secreting Pituitary Adenoma

Organism: Homo sapiens
Source: DisGeNET, all sources
Class: Neoplastic Process

Score 0.3 or more (3):
USP8 AIP BMP4

Score 0.1 to 0.3 (6):
MEN1, CDKN1A, CDKN1B, CDKN2B, CDKN2C, POMC

Score below 0.1, mostly text-mined (58):
- SST (somatostatin)
- EGFR (epidermal growth factor receptor)
- NR3C1 (nuclear receptor subfamily 3 group C member 1)
- CDKN2A (cyclin dependent kinase inhibitor 2A)
- CRH (corticotropin releasing hormone)
- SSTR5 (somatostatin receptor 5)
- CCND1 (cyclin D1)
- GAPDH (glyceraldehyde-3-phosphate dehydrogenase)
- HDAC2 (histone deacetylase 2)
- IFI27 (interferon alpha inducible protein 27)
- IL6 (interleukin 6)
- PSMD9 (proteasome 26S subunit, non-ATPase 9)
- SSTR2 (somatostatin receptor 2)
- TP53 (tumor protein p53)
- ZNRD2 (zinc ribbon domain containing 2)
- DCTN6 (dynactin subunit 6)
- TMED7 (transmembrane p24 trafficking protein 7)
- TICAM2 (TIR domain containing adaptor molecule 2)
- TMED7-TICAM2 (TMED7-TICAM2 readthrough)
- H3P23 (H3 histone pseudogene 23)
- H3P10 (H3 histone pseudogene 10)
- NR0B1 (nuclear receptor subfamily 0 group B member 1)
- BRAF (B-Raf proto-oncogene, serine/threonine kinase)
- CDH1 (cadherin 1)
- CDK3 (cyclin dependent kinase 3)
- CIRBP (cold inducible RNA binding protein)
- CRHBP (corticotropin releasing hormone binding protein)
- CRHR1 (corticotropin releasing hormone receptor 1)
- DRD2 (dopamine receptor D2)
- GH1 (growth hormone 1)
- GHRH (growth hormone releasing hormone)
- GNAS (GNAS complex locus)
- HSD11B1 (hydroxysteroid 11-beta dehydrogenase 1)
- HSP90AA1 (heat shock protein 90 alpha family class A member 1)
- IFNG (interferon gamma)
- IGFBP3 (insulin like growth factor binding protein 3)
- LIFR (LIF receptor subunit alpha)
- MC2R (melanocortin 2 receptor)
- PCSK1 (proprotein convertase subtilisin/kexin type 1)
- PCSK2 (proprotein convertase subtilisin/kexin type 2)
- POU4F1 (POU class 4 homeobox 1)
- PPARG (peroxisome proliferator activated receptor gamma)
- PRKACA (protein kinase cAMP-activated catalytic subunit alpha)
- MAPK3 (mitogen-activated protein kinase 3)
- PROP1 (PROP paired-like homeobox 1)
- KLK10 (kallikrein related peptidase 10)
- SFRP2 (secreted frizzled related protein 2)
- SSTR3 (somatostatin receptor 3)
- TIMP3 (TIMP metallopeptidase inhibitor 3)
- TBX19 (T-box transcription factor 19)
- NR1H3 (nuclear receptor subfamily 1 group H member 3)
- TXNIP (thioredoxin interacting protein)
- PAM16 (presequence translocase associated motor 16)
- MEG3 (maternally expressed 3)
- GPR101 (G protein-coupled receptor 101)
- USP48 (ubiquitin specific peptidase 48)
- MIR410 (microRNA 410)
- LINC02210-CRHR1 (LINC02210-CRHR1 readthrough)

UMLS: C1306214
